Gene list: NBPF3
Species: Homo sapiens
Database: Harmonizome dataset Pathway Commons Protein-Protein Interactions
Description: neuroblastoma breakpoint family, member 3. This gene is a member of the neuroblastoma breakpoint family (NBPF) which consists of dozens of recently duplicated genes primarily located in segmental duplications on human chromosome 1. This gene family has experienced its greatest expansion within the human lineage and has expanded, to a lesser extent, among primates in general. Members of this gene family are characterized by tandemly repeated copies of DUF1220 protein domains. DUF1220 copy number variations in human chromosomal region 1q21.1, where most DUF1220 domains are located, have been implicated in a number of developmental and neurogenetic diseases such as microcephaly, macrocephaly, autism, schizophrenia, mental retardation, congenital heart disease, neuroblastoma, and congenital kidney and urinary tract anomalies. Altered expression of some gene family members is associated with several types of cancer. This gene family contains numerous pseudogenes. [provided by RefSeq, Feb 2013] (NCBI Entrez Gene Database, 84224)
Link: http://www.ncbi.nlm.nih.gov/gene/84224
Set type: interacting protein
Association: protein-protein associations from low-throughput or high-throughput protein-protein interaction data
Measurement: association by data aggregation

Genes (8):
UBD, TSEN15, ANK1, APP, HNF4A, EWSR1, UBC, NRF1
